Pathway: dopamine signaling pathway via D1 family of receptors
Species: Homo sapiens
Database: Rat Genome Database Pathway Ontology annotations
Description: Dopamine signaling via D1-like receptors engages the Galphas family of G proteins leading to activation of adenylyl cyclases and increase in intracellular cAMP. Dopamine receptors 1 and 5 belong to this family.
Identifier: PW:0000851
Parent terms: is a dopamine signaling pathway
Evidence codes: EXP inferred from experiment; TAS traceable author statement

Genes annotated directly (15):
- RGS7 (regulator of G protein signaling 7): TAS PMID:21303898
- RGS9 (regulator of G protein signaling 9): TAS PMID:21303898
- ADCY5 (adenylate cyclase 5): TAS PMID:26468202
- GRK5 (G protein-coupled receptor kinase 5): TAS PMID:21303898
- DRD5 (dopamine receptor D5): TAS PMID:21303898
- DRD1 (dopamine receptor D1): EXP from SMPDB; TAS PMID:21303898
- RGS4 (regulator of G protein signaling 4): TAS PMID:21303898
- RGS7BP (regulator of G protein signaling 7 binding protein): TAS PMID:21303898
- GNAL (G protein subunit alpha L): TAS PMID:24144882
- RGS2 (regulator of G protein signaling 2): TAS PMID:21303898
- GRK2 (G protein-coupled receptor kinase 2): TAS PMID:21303898
- ARRB1 (arrestin beta 1): TAS PMID:21303898
- ARRB2 (arrestin beta 2): TAS PMID:21303898
- GRK6 (G protein-coupled receptor kinase 6): TAS PMID:21303898
- GRK3 (G protein-coupled receptor kinase 3): TAS PMID:21303898

Genes annotated directly: EXP from SMPDB (5):
GNG12, GNAS, ADCY2, PRKACB, GNB1
